# miR-1298-5p

Organism: Homo sapiens
Source: TargetScan Human 7.2
Method: predicted from conserved seed matches in 3' UTRs; 8mer sites are usually the strongest, then 7mer-m8 and 7mer-A1

Predicted targets whose best site is 7mer-a1 (156):
ABI2, AGFG1, ANKRD12, ANKRD13C, APC, APPBP2, ARMH4, ARPP19, ATG2B, B3GALT1, B4GALNT4, BBC3, BEND6, BMP2, BMPR2, BTF3L4, BTRC, CACNA1I, CC2D1B, CCNT2, CDC20B, CDC73, CEP128, CEP15, CERS6,
CFL2, CHD1, CHIC1, CNNM2, CNTNAP2, COX17, COXFA4, CPE, CTDSPL2, CYBB, CYP51A1, DMRTB1, DNAAF9, DROSHA, DSC3, E2F1, EDEM3, EGF, EIF4E3, EXOSC3, FAM131B, FAM184B, FBXO3, FBXO42, FOXD3,
FRK, FXR1, G3BP1, GABRB3, GCFC2, GDE1, GEMIN6, GLRX2, GNG2, GSR, HMGN3, HS6ST1, IGDCC3, IPMK, IRS1, ITGA1, KIAA0319L, KIAA1549L, KLF12, KMT5B, KPNA4, LINC03040, LPP, LRRFIP2, MAP2K6,
MED29, MEP1A, METTL8, MID2, MIEF1, MITF, MLEC, MR1, MRPS23, MRS2, MSH2, MTDH, NAA35, NCS1, NECTIN3, NR2C2, ONECUT2, OSBPL6, OTP, OTUD7B, PCDH11Y, PDE4D, PDK3, PIK3CB, PLCZ1,
PLPP3, PPP2CA, PPP2R2C, PRDM4, RAB39B, RAD9B, RAP1A, RC3H1, RGS7BP, RNF19B, RNF20, RTL10, SAMD12, SELENOI, SEMA3A, SERPINF2, SETD7, SF3A1, SLC24A4, SLC30A5, SMCO1, SMNDC1, SMYD1, SNAP25, SNRNP27,
SOST, SOX21, SPSB4, SPTBN1, SSR3, STAM, SUGT1, TAF1D, TAOK1, TBX15, TGFA, TIMM8A, TM9SF3, TPRG1, TRMT1L, TRPV3, UBE2N, USP47, VCAN, VGLL3, VMP1, VTA1, ZBED3, ZBTB10, ZCCHC14,
ZFHX2, ZFP37, ZNF516, ZNF654, ZNF704, ZNF804B

Predicted targets whose best site is 7mer-m8 (4):
- LIN28A (lin-28 RNA binding posttranscriptional regulator A)
- INHBB (inhibin subunit beta B)
- ABHD10 (abhydrolase domain containing 10, depalmitoylase)
- KAZN (kazrin, periplakin interacting protein)

Predicted targets whose best site is 8mer (11):
ATP2B2, BMP7, CBX6, CHSY3, LRRTM3, MSX2, NACC1, NCAM1, RXRA, SRGAP3, YPEL4
